absent B-1 B cells
Mus musculus, Mouse Genome Informatics, Mammalian Phenotype annotations of single-gene genotypes

absence of the subset of B cells found predominantly in the peritoneum, pleural cavities, and spleen, and are enriched for self-reactivity; B-1 B cells are thought to be the primary source of natural IgM immunoglobulin, that is, IgM produced in large quantities without prior antigenic stimulation and generally reactive against various microorganisms, as well as the source of T-independent IgA immunoglobulin in the mucosal areas

Identifier: MP:0008202
Parent terms: is a decreased B-1 B cell number
Child terms with annotated genes: absent B-1a cells (8); absent B-1b cells (2)

Genes whose perturbation gives this phenotype (4):
- Ebf1 (early B cell factor 1): Ebf1<tm1Rug>/Ebf1<tm1Rug> PMID:7542362
- Igh (immunoglobulin heavy chain complex): Igh<tm5.1Cgn>/Igh<tm5.1Cgn> PMID:14758357
- m1Nish: X/m1Nish PMID:23690476
- Pik3cd (phosphatidylinositol-4,5-bisphosphate 3-kinase catalytic subunit delta): Pik3cd<tm1Jni>/Pik3cd<tm1Jni> PMID:12446777

Further genes annotated to more specific terms (7):
- Blnk (B cell linker)
- Btk (Bruton agammaglobulinemia tyrosine kinase)
- Card11 (caspase recruitment domain family, member 11)
- Ets1 (Ets proto-oncogene 1, transcription factor)
- Ikzf1 (IKAROS family zinc finger 1)
- Malt1 (MALT1 paracaspase)
- Pik3ap1 (phosphoinositide-3-kinase adaptor protein 1)
